Organism: Homo sapiens
Source: Enrichr library Virus-Host PPI P-HIPSTer 2020
Set type: human proteins that interact, or are predicted to interact, with a virus or viral protein
Resource: http://phipster.org/

Genes (34):
APP, ARHGEF4, BRCA1, CDK2, CSNK2A1, EGFR, ELAVL1, EZR, FN1, GRB2, HLA-B, HNRNPK, MSN, OOEP, PCBP2, PFAS, RAD23B, RB1, RBL1, RBL2, SQSTM1, SRC, STAT1, STAT3, SUMO1,
SUMO2, TARS1, TP53, TRIM28, TXN, UBC, UBD, VARS1, VCAM1

Gene set: Human papillomavirus type 103 E7 protein
